Organism: Homo sapiens
Source: Harmonizome dataset PFOCR Pathway Figure Associations 2023
Set type: pathway

Genes (25):
CSN3 EEF2 EEF2K ELF3 ELL GSK3A INSR JAK2 LALBA LARS1 LARS2 MAPK14 MTOR PDK1 PIK3C3 RHEB RPL22 RPL23 RPL4 RPS6 RS1 SLC1A1 TP53 TSC1 TSC2

Set: PMC3118679__F7
Overall results depicted in the networks of AA and glucose transporters and mTOR, Jak2-Stat5, insulin, and AMPK signaling with log2 fold change at 60 relative to -15 d postpartum (Pathway Figure Optical Character Recognition, )
Study: PMC3118679
Link: https://pfocr.wikipathways.org/figures/PMC3118679__F7.html
